Organism: Mus musculus
Source: miEAA, GO Annotations indirect mature

microRNAs (39):
mmu-miR-101a-3p, mmu-miR-1194, mmu-miR-1195, mmu-miR-1199-5p, mmu-miR-124-3p, mmu-miR-129-1-3p, mmu-miR-129-2-3p, mmu-miR-15a-5p, mmu-miR-181a-5p, mmu-miR-181b-5p, mmu-miR-181c-5p, mmu-miR-181d-5p, mmu-miR-1896, mmu-miR-1971, mmu-miR-1981-5p, mmu-miR-208a-5p, mmu-miR-21a-3p, mmu-miR-24-3p, mmu-miR-26a-5p, mmu-miR-26b-5p, mmu-miR-3087-3p, mmu-miR-3089-5p, mmu-miR-3110-5p, mmu-miR-3470a, mmu-miR-3470b,
mmu-miR-34b-5p, mmu-miR-466d-5p, mmu-miR-466i-5p, mmu-miR-466k, mmu-miR-466l-5p, mmu-miR-494-3p, mmu-miR-5125, mmu-miR-539-5p, mmu-miR-679-5p, mmu-miR-693-3p, mmu-miR-706, mmu-miR-7a-1-3p, mmu-miR-7a-2-3p, mmu-miR-9-5p

microRNA set: nuclear outer membrane (GO:0005640)
